Organism: Bos taurus
Source: Gene Ontology annotations
Aspect: biological process
Evidence codes: IEA electronic annotation

Genes annotated directly (3):
- NEUROD1 (neuronal differentiation 1): involved in, IEA
- NEUROD4 (neuronal differentiation 4): involved in, IEA
- PTF1A (pancreas associated transcription factor 1a): involved in, IEA

GO term: amacrine cell differentiation
The process in which a relatively unspecialized cell acquires specialized features of an amacrine cell, an interneuron generated in the inner nuclear layer (INL) of the vertebrate retina. Amacrine cells integrate, modulate, and interpose a temporal domain in the visual message presented to the retinal ganglion cells, with which they synapse in the inner plexiform layer. Amacrine cells lack large axons.
Identifier: GO:0035881
Synonyms: amacrine neuron differentiation
Parent terms: is a central nervous system neuron differentiation; part of neural retina development
